Organism: Homo sapiens
Source: ChEA3 tissue library, fibroblast
Content: genes co-expressed with the factor in samples of this tissue

Co-expressed genes (300):
PEAK1, SFT2D2, TANC2, NF1, CFLAR, KIAA1328, BLOC1S6, FAM241A, MORC4, TMEM45A, CHD2, ADAMTSL3, TBC1D8B, FRK, MIPOL1, NEDD4, NOPCHAP1, SULT1B1, CYSLTR1, AAK1, KPNA5, SMG1, FTO, ATP9B, COBLL1,
CFAP54, MED13L, FSIP2, AP000769.1, MAML2, TMEM212, TMEM182, DOCK10, WDPCP, AKAP6, TLE4, ASTN2, PDE1C, MT-ND5, DCLK2, FAM228B, PARP15, MBD5, TMPPE, FEZ2, ORC4, TUBB3P2, MTND4P12, MACF1, TFAP2A,
ODF2L, REL, TBX3, NAV1, GSK3B, RASAL2, CLN5, RPAP2, RP11-193I22.2, SZT2, ASB3, TAOK1, INTU, KMT2C, HERC2P9, DOCK7, NAV3, KYNU, VMP1, ZBED6, CCDC125, USP53, RBMS2, PTPRK, ATXN2,
LMO7, SCN8A, ZFC3H1, RUNX1, PCNX1, WDFY2, AFF4, SSTR1, YOD1, INPP4B, FRYL, SPDYE16, TEAD1, PTPN14, SIPA1L1, LRRFIP2, DST, WDR26, BMPR2, RP11-98J23.1, EXT1, HOOK3, NFKBIZ, NAIP, UTRN,
WDFY3, UBR4, RP11-397P13.6, FAM204CP, GLS, LPP, MTCL2, AK3P5, RP11-635N19.2, KMT2A, CCDC85A, TNKS, MTCYBP18, CDC42EP3P1, KLF7, METTL21A, LRCH3, OPHN1, SMAD2, SMG1P1, TIGD1, CYP3A5, MECP2, CLASP1, SAMD4A,
AL136097.1, HNRNPA1P49, AKAP13, C15orf40, OXTR, KCNB1, C4orf36, KMT2D, FAT1, VPS13B, CDKN1B, HECTD4, MT-ND1, CACNA1C, TIPARP, AGO3, AC004813.1, SLC2A3P4, TCF4, HLA-DQA1, CH17-472G23.4, ZKSCAN8, ZZEF1, CRIPTOP6, MED13,
SRGAP1, GRIK2, ABL2, CREBBP, SOD2, PABPC4L, RIC1, HELZ, PGM5P2, FMN2, MBNL1, EPC1, RP11-136F16.2, DPY19L2P2, ZNF264, CLIP1, TRA2B, RASEF, AL023806.1, ATXN7, NCOA6, NCOA3, BRAF, HNRNPH1P1, ARHGAP5,
STARD8, ABI2, ASAP1, ASH1L, HERC2P5, RP11-567G24.1, WTIP, ANKLE2, SLC8A1, HERC2P8, FNDC3B, MTATP6P1, NBPF10, AFF3, HAPSTR1, RP11-153M7.3, ZC3H11D, LRIG2, PCDHA4, ZNF621, HIVEP2, GOLGB1, MYCBP2, KANSL1, AL590235.1,
DNM1P51, ARID1B, KLF6, AP002530.2, RNF115, RP11-192H23.4, SHROOM3, RNF213, ORC6, FNBP4, GOSR1, NKTR, KLRD1, ADAMTS1, POLR2J3, HERC4, OR7E100P, PRRC2C, PPFIBP1, MESTP1, CREB3L2, TRIO, AC008522.1, SLC25A39P1, DENND3,
DNMBP, TRIM22, ATP10B, C2CD3, CRIM1, U2AF1, DIP2C-AS1, NBPF9, EPG5, ACOT11, GPATCH2L, ARHGAP21, BOD1L1, AC009060.1, ZC3H11A, NDUFB5P2, ANKRD17, NRG1, EID3, CITED2, BBS5, SAMD11P1, BRD2, CALD1, ZSCAN30,
PURB, DYRK1A, CDK6, DSEL, RP11-437B10.1, MT-ND3, ZNF217, WNK1, PDHA1P1, FRMD6, L2HGDH, EYS, ELK4, CLOCK, WNT5A, ASXL2, RP11-346C16.2, RBM33, SLFNL1, ERC1, HNRNPRP1, B4GALNT2, PRKCA, PCNX4, MTMR10,
SMG1P3, ZNF445, CFAP69, GCSAM, SEC24D, ZHX3, PDE4B, CDR1, FRY, LCOR, ANKRD12, MTCYBP3, ATXN1, NUFIP2, PKD2, AFF1, ETF1P2, CDK12, NCOR1, EP400P1, SYNRG, EP300, ARHGEF12, FAT4, SLMAP

Transcription factor: NFAT5 (nuclear factor of activated T cells 5)
